Disease: status epilepticus
Species: Caenorhabditis elegans
Database: Alliance of Genome Resources disease annotations
Description: A prolonged seizure or seizures repeated frequently enough to prevent recovery between episodes occurring over a period of 20-30 minutes. The most common subtype is generalized tonic-clonic status epilepticus, a potentially fatal condition associated with neuronal injury and respiratory and metabolic dysfunction. Nonconvulsive forms include petit mal status and complex partial status, which may manifest as behavioral disturbances. Simple partial status epilepticus consists of persistent motor, sensory, or autonomic seizures that do not impair cognition (see also EPILEPSIA PARTIALIS CONTINUA). Subclinical status epilepticus generally refers to seizures occurring in an unresponsive or comatose individual in the absence of overt signs of seizure activity. (From N Engl J Med 1998 Apr 2;338(14):970-6; Neurologia 1997 Dec;12 Suppl 6:25-30)
Identifier: DOID:1824
Synonyms: absence status; Complex Partial Status Epilepticus; Electrographic Status Epilepticus; Generalized Convulsive Status Epilepticus; Generalized Status Epilepticus; grand mal status
Parent terms: is a epilepsy
Evidence codes: IEA electronic annotation

Associated genes (107):
- his-30 (Histone H2A): implicated via orthology, IEA based on H2ax (Rno)
- glr-2 (Glutamate receptor 2): marker via orthology, IEA based on Gria1 (Rno), Gria2 (Rno)
- gsk-3 (Glycogen synthase kinase-3): marker via orthology, IEA based on Gsk3b (Rno)
- dab-1 (PID domain-containing protein): marker via orthology, IEA based on Dab1 (Rno)
- pgp-6 (P-GlycoProtein related): marker via orthology, IEA based on Abcb1b (Rno)
- wht-3 (ABC transporter ATP-binding protein/permease wht-3;ABC transporter domain-containing protein): marker via orthology, IEA based on Abcg2 (Rno)
- pgp-4 (P-GlycoProtein related): marker via orthology, IEA based on Abcb1b (Rno)
- cyd-1 (G1/S-specific cyclin-D): implicated via orthology, IEA based on Ccnd1 (Rno)
- pgp-9 (P-GlycoProtein related): marker via orthology, IEA based on Abcb1b (Rno)
- mef-2 (MEF2 transcription factor homolog): marker via orthology, IEA based on Mef2c (Rno)
- glr-5 (GLutamate Receptor family (AMPA)): implicated via orthology, IEA based on Grik1 (Rno)
- hlh-14 (Helix-loop-helix protein 14): marker via orthology, IEA based on Ascl1 (Rno)
- his-51 (Histone H2A): implicated via orthology, IEA based on H2ax (Rno)
- pgp-7 (P-GlycoProtein related): marker via orthology, IEA based on Abcb1b (Rno)
- stn-1 (Syntrophin-1): marker via orthology, IEA based on Snta1 (Rno)
- adm-2 (Disintegrin and metalloproteinase domain-containing protein adm-2): marker via orthology, IEA based on Adam9 (Rno)
- dhp-2 (Dihydropyrimidinase 2): marker via orthology, IEA based on Dpysl2 (Rno)
- gab-1 (Gamma-aminobutyric acid receptor subunit beta): marker via orthology, IEA based on Gabrb3 (Rno)
- hlh-3 (Helix-loop-helix protein 3): marker via orthology, IEA based on Ascl1 (Rno)
- nmr-2 (Ionotropic glutamate receptor C-terminal domain-containing protein;PBPe domain-containing protein): marker via orthology, IEA based on Grin2a (Rno), Grin2b (Rno)
- glr-3 (Glutamate receptor ionotropic, kainate glr-3): marker via orthology, IEA based on Gria1 (Rno), Gria2 (Rno)
- mrp-7 (Multidrug resistance protein mrp-7): marker via orthology, IEA based on Abcc2 (Rno)
- his-3 (Histone H2A): implicated via orthology, IEA based on H2ax (Rno)
- W10C8.5 (arginine kinase): marker via orthology, IEA based on Ckmt1 (Rno)
- C50F2.5 (Tyrosine-protein phosphatase domain-containing protein): marker via orthology, IEA based on Ptprz1 (Rno)
- sup-17 (Disintegrin and metalloproteinase domain-containing protein 10 homolog): marker via orthology, IEA based on Adam10 (Rno)
- his-19 (Histone H2A): implicated via orthology, IEA based on H2ax (Rno)
- mrp-1 (ABC-type glutathione-S-conjugate transporter): marker via orthology, IEA based on Abcc2 (Rno)
- shw-3 (BTB domain-containing protein): marker via orthology, IEA based on Kcnc4 (Rno)
- argk-1 (arginine kinase): marker via orthology, IEA based on Ckmt1 (Rno)
- wht-2 (ABC transporter domain-containing protein): marker via orthology, IEA based on Abcg2 (Rno)
- ced-3 (Cell death protein 3 subunit p17): implicated via orthology, IEA based on Casp6 (Rno) | marker via orthology, IEA based on Casp2 (Rno); IEA based on Casp3 (Rno), Casp8 (Rno)
- sod-3 (Superoxide dismutase): marker via orthology, IEA based on Sod2 (Rno)
- his-68 (Histone H2A): implicated via orthology, IEA based on H2ax (Rno)
- his-21 (Histone H2A): implicated via orthology, IEA based on H2ax (Rno)
- F32B5.1 (arginine kinase): marker via orthology, IEA based on Ckmt1 (Rno)
- rgs-7 (C2 domain-containing protein;RGS domain-containing protein;Regulator of G-protein signaling rgs-7): marker via orthology, IEA based on Rgs4 (Rno)
- zmp-3 (Matrix metalloproteinase-C): marker via orthology, IEA based on Mmp9 (Rno)
- sod-2 (Superoxide dismutase): marker via orthology, IEA based on Sod2 (Rno)
- lis-1 (Lissencephaly-1 homolog): marker via orthology, IEA based on Pafah1b1 (Rno)
- F35A5.1 (Titin-like): marker via orthology, IEA based on NEFH (Hsa)
- pgp-14 (P-glycoprotein 14): marker via orthology, IEA based on Abcb1b (Rno)
- xrn-2 (5'-3' exoribonuclease 2 homolog): marker via orthology, IEA based on Xrn2 (Rno)
- dys-1 (Dystrophin;Dystrophin-1): marker via orthology, IEA based on Dmd (Rno)
- his-33 (Histone H2A): implicated via orthology, IEA based on H2ax (Rno)
- ncx-1 (Calx-beta domain-containing protein): marker via orthology, IEA based on Slc8a1 (Rno), Slc8a2 (Rno), Slc8a3 (Rno)
- ced-9 (Apoptosis regulator ced-9): marker via orthology, IEA based on Bcl2 (Rno), Bcl2l1 (Rno), Bcl2l2 (Rno) | implicated via orthology, IEA based on Bcl2 (Rno)
- pgp-3 (Multidrug resistance protein pgp-3): marker via orthology, IEA based on Abcb1b (Rno)
- wht-6 (ABC transporter domain-containing protein): marker via orthology, IEA based on Abcg2 (Rno)
- his-61 (Histone H2A): implicated via orthology, IEA based on H2ax (Rno)
- mrp-2 (ABC-type glutathione-S-conjugate transporter): marker via orthology, IEA based on Abcc2 (Rno)
- pgp-12 (P-GlycoProtein related): marker via orthology, IEA based on Abcb1b (Rno)
- pgp-1 (Multidrug resistance protein pgp-1): marker via orthology, IEA based on Abcb1b (Rno)
- src-2 (Tyrosine protein-kinase src-2): implicated via orthology, IEA based on Src (Rno)
- hmg-5 (HMG box-containing protein 5): marker via orthology, IEA based on Tfam (Rno)
- sup-9 (Two pore potassium channel protein sup-9): marker via orthology, IEA based on Kcnk3 (Rno)
- his-57 (Histone H2A): implicated via orthology, IEA based on H2ax (Rno)
- his-35 (Histone H2A): implicated via orthology, IEA based on H2ax (Rno)
- pkc-2 (Protein kinase C;Protein kinase C-like 2): marker via orthology, IEA based on Prkcb (Rno)
- ZC434.8 (putative arginine kinase ZC434.8): marker via orthology, IEA based on Ckmt1 (Rno)
- glr-1 (Glutamate receptor 1): implicated via orthology, IEA based on Grik1 (Rno) | marker via orthology, IEA based on Gria1 (Rno), Gria2 (Rno)
- exo-3 (DNA-(apurinic or apyrimidinic site) endonuclease;exodeoxyribonuclease III): marker via orthology, IEA based on Apex1 (Rno)
- K03B8.6 (uncharacterized protein): marker via orthology, IEA based on Mmp9 (Rno)
- let-23 (Receptor tyrosine-protein kinase let-23;receptor protein-tyrosine kinase): implicated via orthology, IEA based on Erbb4 (Rno)
- pros-1 (Homeobox protein prospero homolog 1): marker via orthology, IEA based on Prox1 (Rno)
- polg-1 (DNA-directed DNA polymerase): marker via orthology, IEA based on Polg (Rno)
- unc-44 (AO66 ankyrin;Ankyrin-2;Trans-sialidase;UNC-44;ZU5 domain-containing protein): marker via orthology, IEA based on Ank3 (Rno)
- pgp-5 (P-GlycoProtein related): marker via orthology, IEA based on Abcb1b (Rno)
- hsp-1 (Heat shock protein hsp-1): marker via orthology, IEA based on HSPA1A (Hsa)
- fzo-1 (Transmembrane GTPase fzo-1): marker via orthology, IEA based on Mfn1 (Rno)
- his-16 (Histone H2A): implicated via orthology, IEA based on H2ax (Rno)
- gta-1 (putative 4-aminobutyrate aminotransferase, mitochondrial): implicated via orthology, IEA based on Abat (Rno)
- his-12 (Histone H2A): implicated via orthology, IEA based on H2ax (Rno)
- src-1 (Tyrosine protein-kinase src-1): implicated via orthology, IEA based on Src (Rno)
- npr-24 (G-protein coupled receptors family 1 profile domain-containing protein): marker via orthology, IEA based on Sstr4 (Rno)
- obr-2 (Oxysterol binding protein;Oxysterol-binding protein): marker via orthology, IEA based on Osbpl2 (Rno)
- csp-3 (Non-catalytic caspase homolog csp-3): marker via orthology, IEA based on Casp8 (Rno)
- nmr-1 (LITAF domain-containing protein): marker via orthology, IEA based on Grin1 (Rno)
- twk-20 (Two pore potassium channel protein sup-9): marker via orthology, IEA based on Kcnk3 (Rno)
- atm-1 (Serine/threonine-protein kinase ATM): marker via orthology, IEA based on Atm (Rno)
- his-53 (Histone H2A): implicated via orthology, IEA based on H2ax (Rno)
- pgrn-1 (Granulins domain-containing protein): marker via orthology, IEA based on Grn (Rno)
- wht-8 (ABC transporter domain-containing protein): marker via orthology, IEA based on Abcg2 (Rno)
- his-65 (Histone H2A): implicated via orthology, IEA based on H2ax (Rno)
- rgs-10 (Regulator of G-protein signaling rgs-10): marker via orthology, IEA based on Rgs4 (Rno)
- qdpr-1 (Dihydropteridine reductase): marker via orthology, IEA based on Qdpr (Rno)
- let-363 (Target of rapamycin homolog): implicated via orthology, IEA based on Mtor (Rno)
- his-43 (Histone H2A): implicated via orthology, IEA based on H2ax (Rno)
- kin-32 (Inactive tyrosine-protein kinase kin-32): marker via orthology, IEA based on Ptk2b (Rno)
- irk-2 (Inward rectifier potassium channel irk-1): marker via orthology, IEA based on Kcnj11 (Rno)
- F46H5.3 (putative arginine kinase F46H5.3): marker via orthology, IEA based on Ckmt1 (Rno)
- pgp-8 (P-GlycoProtein related): marker via orthology, IEA based on Abcb1b (Rno)
- nlg-1 (Carboxylesterase type B domain-containing protein;Neuroligin-1): marker via orthology, IEA based on Nlgn1 (Rno), Nlgn2 (Rno)
- bec-1 (Beclin homolog): marker via orthology, IEA based on Becn1 (Rno)
- his-47 (Histone H2A): implicated via orthology, IEA based on H2ax (Rno)
- ncx-2 (Calx-beta domain-containing protein;Sodium/calcium exchanger membrane region domain-containing protein): marker via orthology, IEA based on Slc8a1 (Rno), Slc8a2 (Rno), Slc8a3 (Rno)
- idh-2 (Isocitrate dehydrogenase): implicated via orthology, IEA based on Idh2 (Rno)
- shw-1 (BTB domain-containing protein): marker via orthology, IEA based on Kcnc4 (Rno)
- exc-7 (RRM domain-containing protein): marker via orthology, IEA based on Elavl4 (Rno)
- rgs-11 (Regulator of G-protein signaling rgs-11): marker via orthology, IEA based on Rgs4 (Rno)
- his-7 (Histone H2A): implicated via orthology, IEA based on H2ax (Rno)
- dhp-1 (Dihydropyrimidinase 1): marker via orthology, IEA based on Dpysl2 (Rno)
- irk-3 (IRK_C domain-containing protein;Inward rectifier potassium channel C-terminal domain-containing protein): marker via orthology, IEA based on Kcnj11 (Rno)
- F53E2.2 (Actin-depolymerizing factor 1): marker via orthology, IEA based on Cfl1 (Rno)
- egl-36 (Potassium voltage-gated channel protein egl-36): marker via orthology, IEA based on Kcnc4 (Rno)
- pgp-2 (ABC-type xenobiotic transporter): marker via orthology, IEA based on Abcb1b (Rno)
- zmp-2 (Matrix metalloproteinase-B): marker via orthology, IEA based on Mmp9 (Rno)
